GO term: integrin alpha11-beta1 complex
Species: Sus scrofa
Database: Gene Ontology annotations
Description: An integrin complex that comprises one alpha11 subunit and one beta1 subunit.
Identifier: GO:0034681
Synonyms: alpha11-beta1 integrin complex
Parent terms: is a integrin complex
Aspect: cellular component
Evidence codes: IBA biological aspect of ancestor; IEA electronic annotation

Genes annotated directly (2):
- ITGA11 (integrin subunit alpha 11): part of, IBA; IEA
- ITGB1 (integrin subunit beta 1): part of, IEA
